# CMD1

Organism: Saccharomyces cerevisiae
Source: YeastEnrichr library PPI Hubs BioGRID 2018
Set type: interaction partners of the named gene

Genes (131):
- ACO1 (aconitate hydratase ACO1)
- ANK1 (ankyrin repeat-containing protein ANK1)
- ARC35 (Arc35p)
- ARP3 (actin-related protein 3)
- ASF1 (nucleosome assembly factor ASF1)
- ASR1 (ubiquitin-protein ligase ASR1)
- ATG33 (Atg33p)
- ATG9 (autophagy protein ATG9)
- AUA1 (Aua1p)
- BFR1 (Bfr1p)
- BNI1 (formin BNI1)
- CAMTA2
- CKA2 (casein kinase 2 catalytic subunit CKA2)
- CKB2 (casein kinase 2 regulatory subunit CKB2)
- CMK1 (calmodulin-dependent protein kinase CMK1)
- CMK2 (calmodulin-dependent protein kinase CMK2)
- CMP2 (calcineurin catalytic subunit A)
- CNA1 (calcineurin catalytic subunit A)
- CNB1 (calcineurin regulatory subunit B)
- CNM67 (Cnm67p)
- COF1 (cofilin)
- COX20 (Cox20p)
- CPR1 (peptidylprolyl isomerase CPR1)
- DAP2 (dipeptidyl aminopeptidase)
- DHH1 (DExD/H-box ATP-dependent RNA helicase DHH1)
- ECM7 (Ecm7p)
- EDE1 (Ede1p)
- ESA1 (NuA4 histone acetyltransferase complex catalytic subunit ESA1)
- ESS1 (peptidylprolyl isomerase ESS1)
- EUC1 (Euc1p)
- FRE6 (putative ferric-chelate reductase)
- GAD1 (glutamate decarboxylase GAD1)
- GCN5 (histone acetyltransferase GCN5)
- GLC7 (type 1 serine/threonine-protein phosphatase catalytic subunit GLC7)
- GTT2 (glutathione transferase GTT2)
- HAP5 (Hap5p)
- HCH1 (Hch1p)
- HHT2 (histone H3)
- HOG1 (mitogen-activated protein kinase HOG1)
- HSP12 (lipid-binding protein HSP12)
- HUL5 (ubiquitin-ubiquitin ligase HUL5)
- HYP2 (translation elongation factor eIF-5A)
- ILS1 (isoleucine--tRNA ligase ILS1)
- IPP1 (inorganic diphosphatase IPP1)
- IQG1 (Iqg1p)
- KIN4 (putative serine/threonine protein kinase KIN4)
- KTI12 (Kti12p)
- LAS17 (actin-binding protein LAS17)
- MCM5 (MCM DNA helicase complex subunit MCM5)
- MEC3 (Mec3p)
- MET8 (bifunctional precorrin-2 dehydrogenase/sirohydrochlorin ferrochelatase MET8)
- MLC1 (Mlc1p)
- MLP2 (Mlp2p)
- MPS1 (serine/threonine/tyrosine protein kinase MPS1)
- MSG5 (tyrosine/serine/threonine protein phosphatase MSG5)
- MSH4 (MutS family protein MSH4)
- MYO2 (myosin 2)
- MYO3 (myosin 3)
- MYO4 (myosin 4)
- MYO5 (myosin 5)
- NAB2 (mRNA-binding protein NAB2)
- NTH2 (alpha,alpha-trehalase NTH2)
- OPI3 (bifunctional phosphatidyl-N-methylethanolamine N-methyltransferase/phosphatidyl-N-dimethylethanolamine N-methyltransferase)
- OYE2 (NADPH dehydrogenase)
- PFK1 (6-phosphofructokinase subunit alpha)
- PGM2 (phosphoglucomutase PGM2)
- PHO85 (cyclin-dependent serine/threonine-protein kinase PHO85)
- PRK1 (serine/threonine protein kinase PRK1)
- PRO3 (pyrroline-5-carboxylate reductase)
- PRP40 (snoRNA-splicing protein PRP40)
- PST2 (flavodoxin-like fold family protein)
- PUP2 (proteasome core particle subunit alpha 5)
- PUS2 (pseudouridine synthase PUS2)
- PWP1 (rRNA-processing protein PWP1)
- PYC2 (pyruvate carboxylase 2)
- RAD23 (Rad23p)
- REF2 (RNA-processing protein REF2)
- REG2 (protein phosphatase regulator REG2)
- RGA1 (GTPase-activating protein RGA1)
- RMP1 (Rmp1p)
- ROT1 (Rot1p)
- ROT2 (glucan 1,3-alpha-glucosidase ROT2)
- RPB3 (DNA-directed RNA polymerase II core subunit RPB3)
- RPC37 (DNA-directed RNA polymerase III subunit C37)
- RPL26B (60S ribosomal protein uL24 RPL26B)
- RPN11 (proteasome regulatory particle lid subunit RPN11)
- RSP5 (NEDD4 family E3 ubiquitin-protein ligase)
- RVS167 (amphiphysin)
- SAC6 (fimbrin)
- SAM50 (SAM complex subunit SAM50)
- SAP4 (Sap4p)
- SAT4 (serine/threonine protein kinase SAT4)
- SCP160 (Scp160p)
- SET2 (histone methyltransferase SET2)
- SHE3 (She3p)
- SHE4 (She4p)
- SLF1 (Slf1p)
- SOD1 (superoxide dismutase SOD1)
- SPC110 (Spc110p)
- SPC29 (Spc29p)
- SPC42 (Spc42p)
- SPC97 (gamma-tubulin-complex subunit SPC97)
- SPS19 (2,4-dienoyl-CoA reductase (NADPH))
- SPT7 (SAGA histone acetyltransferase complex subunit SPT7)
- SRO9 (Sro9p)
- SRP101 (signal recognition particle receptor subunit alpha)
- SRP21 (signal recognition particle subunit SRP21)
- SSB2 (Hsp70 family ATPase SSB2)
- SUN4 (putative glucosidase SUN4)
- SWE1 (tyrosine protein kinase SWE1)
- THI4 (thiamine thiazole synthase)
- TMA46 (translation machinery-associated protein TMA46)
- TOM1 (E3 ubiquitin-protein ligase TOM1)
- TPM1 (tropomyosin TPM1)
- TUB4 (gamma-tubulin)
- TVP18 (Tvp18p)
- UBA1 (E1 ubiquitin-activating protein UBA1)
- UBP9 (putative ubiquitin-specific protease UBP9)
- URN1 (Urn1p)
- VAM6 (Vam6p)
- VAS1 (valine--tRNA ligase)
- VPS13 (membrane morphogenesis protein VPS13)
- VTC2 (vacuolar transporter chaperone)
- VTC3 (vacuolar transporter chaperone)
- VTC4 (Vtc4p)
- WWM1 (Wwm1p)
- YAR064W (uncharacterized protein)
- YMR315W (uncharacterized protein)
- YNK1 (nucleoside diphosphate kinase)
- ZEO1 (Zeo1p)
- ZRT3 (Zn(2+) transporter ZRT3)
